Compound: N-decanoyl-L-Homoserine lactone
Species: Homo sapiens
Database: Probes & Drugs

Targets (4):
- LASR: biochemical pActivity 6.6
- LUXR: biochemical pActivity 6.4
- PHZR: biochemical pActivity 8.22
- TRAR: biochemical pActivity 5.98
